Gene set: Pancreas-L1-epsilon Islet Cell
Species: Homo sapiens
Database: Enrichr library Azimuth 2023
Set type: marker genes of a cell type
Resource: https://azimuth.hubmapconsortium.org/

Genes (9):
- TM4SF5 (transmembrane 4 L six family member 5)
- DEFB1 (defensin beta 1)
- OLFML3 (olfactomedin like 3)
- PHGR1 (proline, histidine and glycine rich 1)
- COL22A1 (collagen type XXII alpha 1 chain)
- ANXA13 (annexin A13)
- ASGR1 (asialoglycoprotein receptor 1)
- GHRL (ghrelin and obestatin prepropeptide)
- VSTM2L (V-set and transmembrane domain containing 2 like)
